Phenotype: spore lysis
Species: Schizosaccharomyces pombe
Database: PomBase single-locus phenotype annotations
Description: An inviable phenotype in which a spore lyses, i.e. the plasma membrane ruptures and cytoplasm is lost. Note that in fission yeast cell lysis, the integrity of the cell wall is also compromised.
Identifier: FYPO:0002489
Synonyms: inviable, lysed spore; spore cytolysis
Parent terms: is a inviable spore; is a cell lysis

Genes whose perturbation gives this phenotype (4):
- bgs2 (spore wall 1,3-beta-glucan synthase catalytic subunit Bgs2): bgs2delta (deletion, microscopy) PMID:10922478
- sap1 (switch-activating protein Sap1): sap1delta (deletion, microscopy) PMID:8114737
- cdc4 (myosin II light chain cdc4): cdc4delta (deletion, microscopy) PMID:23697806
- spo5 (meiotic RNA-binding protein 1): spo5delta (deletion, microscopy) PMID:16896214
